Organism: Homo sapiens
Source: miEAA, miRTarBase mature

microRNAs (4):
- hsa-miR-192-5p
- hsa-miR-335-5p
- hsa-miR-383-3p
- hsa-miR-450b-5p

microRNA set: GOLGA6A
